SLC12A3 (Homo sapiens): relations recorded in curated interaction databases

SLC12A3 interacts with ACTB (BioGRID) [PMID 23482560]; DDRGK1 (BioGRID) [PMID 33961781]; DNAJB1 (BioGRID) [PMID 23482560]; EMC1 (BioGRID) [PMID 27342126]; GUCY1B1 (BioGRID) [PMID 33961781]; HAVCR1 (BioGRID) [PMID 29742433]; HNRNPH1 (BioGRID) [PMID 26760575]; HSP90AA1 (BioGRID) [PMID 23482560]; HSPA1A (BioGRID) [PMID 23482560]; HSPA1B (BioGRID) [PMID 23482560]; HSPA7 (BioGRID) [PMID 23482560]; HSPA8 (BioGRID) [PMID 23482560, 33961781]; KLHL3 (BioGRID) [PMID 22406640]; NEDD4 (BioGRID) [PMID 21852580]; PDIA3 (BioGRID/HPRD) [PMID 11832422]; SNX1 (BioGRID) [PMID 33961781]; SNX2 (BioGRID) [PMID 33961781]; SNX5 (BioGRID) [PMID 33961781]; SNX6 (BioGRID) [PMID 33961781]; STIP1 (BioGRID) [PMID 23482560]; STUB1 (BioGRID) [PMID 23482560]; WNK4 (HPRD) [PMID 12515852].